Organism: Homo sapiens
Source: DisGeNET, curated associations
Class: Pathologic Function

Associated genes (9):
- ALB (albumin): score 0.30; CTD; 1 papers
- MAPK14 (mitogen-activated protein kinase 14): score 0.30; CTD; 1 papers
- NFE2L2 (NFE2 like bZIP transcription factor 2): score 0.30; CTD; 1 papers
- NOS2 (nitric oxide synthase 2): score 0.30; CTD; 1 papers
- NOS3 (nitric oxide synthase 3): score 0.30; CTD; 1 papers
- RELA (RELA proto-oncogene, NF-kB subunit): score 0.30; CTD; 1 papers
- TGFB1 (transforming growth factor beta 1): score 0.30; CTD; 1 papers
- KEAP1 (kelch like ECH associated protein 1): score 0.30; CTD; 1 papers
- CYGB (cytoglobin): score 0.30; CTD; 1 papers

Disease: Hepatic Insufficiency
UMLS: C1306571
